Inhibitory interneuron, Embryo
Mus musculus, CellMarker 2.0

Papers: The single-cell transcriptional landscape of mammalian organogenesis. Nature 2019 (PMID 30787437)
Tissue: Embryo
Condition: normal

Marker genes (2):
- Dlx2 (distal-less homeobox 2): experiment (PMID 30787437)
- Dlx1 (distal-less homeobox 1): experiment (PMID 30787437)
